Gene set: Gonadal Dysgenesis
Species: Homo sapiens
Database: Enrichr library DisGeNET
Set type: genes associated with a disease
Resource: https://www.disgenet.org

Genes (41):
- WT1 (WT1 transcription factor)
- UBL4A (ubiquitin like 4A)
- CD38 (CD38 molecule)
- WWOX (WW domain containing oxidoreductase)
- HSD17B4 (hydroxysteroid 17-beta dehydrogenase 4)
- ZFPM2 (zinc finger protein, FOG family member 2)
- SSRP1 (structure specific recognition protein 1)
- SRD5A2 (steroid 5 alpha-reductase 2)
- GATA4 (GATA binding protein 4)
- SPIDR (scaffold protein involved in DNA repair)
- RXYLT1 (ribitol xylosyltransferase 1)
- FMR1 (fragile X messenger ribonucleoprotein 1)
- DMRT3 (doublesex and mab-3 related transcription factor 3)
- CTNNBL1 (catenin beta like 1)
- STK11 (serine/threonine kinase 11)
- HLA-A (major histocompatibility complex, class I, A)
- KIT (KIT proto-oncogene, receptor tyrosine kinase)
- FSHR (follicle stimulating hormone receptor)
- FGF9 (fibroblast growth factor 9)
- NUP107 (nucleoporin 107)
- LHX9 (LIM homeobox 9)
- SRY (sex determining region Y)
- DHH (desert hedgehog signaling molecule)
- AMH (anti-Mullerian hormone)
- TWNK (twinkle mtDNA helicase)
- CYP17A1 (cytochrome P450 family 17 subfamily A member 1)
- DMRT1 (doublesex and mab-3 related transcription factor 1)
- PSMC3IP (PSMC3 interacting protein)
- DMRT2 (doublesex and mab-3 related transcription factor 2)
- BMP15 (bone morphogenetic protein 15)
- SHOX (SHOX homeobox)
- FGFR3 (fibroblast growth factor receptor 3)
- MAP3K1 (mitogen-activated protein kinase kinase kinase 1)
- VAMP7 (vesicle associated membrane protein 7)
- NR0B1 (nuclear receptor subfamily 0 group B member 1)
- PAICS (phosphoribosylaminoimidazole carboxylase and phosphoribosylaminoimidazolesuccinocarboxamide synthase)
- GART (phosphoribosylglycinamide formyltransferase, phosphoribosylglycinamide synthetase, phosphoribosylaminoimidazole synthetase)
- SOX9 (SRY-box transcription factor 9)
- SHBG (sex hormone binding globulin)
- SF1 (splicing factor 1)
- NR5A1 (nuclear receptor subfamily 5 group A member 1)
